combined oxidative phosphorylation deficiency 5
Mus musculus, Alliance of Genome Resources disease annotations

A combined oxidative phosphorylation deficiency characterized by severe hypotonia, lactic academia and congenital hyperammonemia that has material basis in homozygous or compound heterozygous mutation in the MRPS22 gene on chromosome 3q23.

Identifier: DOID:0111473
Synonyms: COXPD5; hypotonia with lactic acidemia and hyperammonemia
Parent terms: is a autosomal recessive disease; is a combined oxidative phosphorylation deficiency
Evidence codes: IEA electronic annotation

Associated genes (1):
- Mrps22 (mitochondrial ribosomal protein S22): implicated via orthology, IEA based on MRPS22 (Hsa)
